Organism: Homo sapiens
Source: Enrichr library Enrichr Submissions TF-Gene Coocurrence
Set type: genes that most often occur with a transcription factor in gene lists submitted by users
Resource: http://amp.pharm.mssm.edu/Enrichr

Genes (299):
AARS1, ABCB1, ACTB, ACTG1, ADM, AGO2, ALDOA, ANXA1, ANXA2, ATF4, ATP5F1A, AURKB, B2M, BAG3, BASP1, BHLHE40, BRIX1, BTG1, BYSL, C1QBP, CALR, CCND1, CCT2, CCT3, CCT5,
CCT6A, CCT7, CDKN1A, CEBPB, CFL1, CHCHD2, CHMP4B, CITED2, COLEC11, COX5A, CSTB, CTDSP2, DDIT4, DDOST, DDR2, DDX21, DDX39A, DDX3X, DDX5, DHX15, DHX8, DKC1, DNAJA1, DNAJB1, DNMT1,
DNPEP, DPYSL2, DUSP1, DUSP5, EBNA1BP2, EEF1A1, EEF2, EGR1, EHD1, EIF1, EIF3B, EIF3D, EIF3F, EIF3G, EIF3H, EIF4A1, EIF4A2, EIF4A3, EIF4G2, EIF5, EIF5A, ENO1, EPRS1, ETF1, EZR,
FASN, FBL, FEM1C, FEN1, FH, FOS, FTH1, FTL, GABARAPL1, GADD45A, GADD45B, GAPDH, GARS1, GDF15, GPI, GRPEL1, GTF2B, GTPBP4, H1-2, HINT1, HMGA1, HMGCS1, HMOX1, HNRNPA2B1, HNRNPAB,
HNRNPC, HNRNPM, HNRNPU, HOOK1, HOOK2, HSP90AA1, HSP90AB1, HSPA5, HSPA8, HSPA9, HSPB1, HSPD1, HSPH1, IMP3, IMPDH2, ITM2C, JUN, JUNB, KLF6, KPNA2, KPNB1, LDHA, LDHB, LGALS1, LRIG1,
MANF, MAP2K3, MAT2A, MCL1, MCM6, MDH1, MDH2, MLF2, MRPL41, MRPS12, MRPS23, MRPS7, MT2A, MYC, NCOA3, NDUFAB1, NFKBIA, NIFK, NOP10, NOP16, NOP2, NOP53, NOP56, NOP58, NPM1,
NSUN2, NUCLEOLIN, NUDC, ODC1, OSER1, P4HB, PABPC1, PARK7, PARP1, PCBP1, PDPK1, PFN1, PGK1, PHLDA1, PITRM1, PKM, PKN1, PNP, POLR1B, POLR1G, PPP1R15A, PRDX1, PRDX6, PRKCSH, PRNP,
PSAP, PSMA5, PSMA7, PSMB7, PSMC2, PSMC3, PSMC5, PSMD14, PSMD2, PTPN1, PXDN, RACK1, RAN, RGS2, RHOB, RPL10A, RPL11, RPL12, RPL13, RPL13A, RPL14, RPL15, RPL18, RPL18A, RPL19,
RPL22, RPL23, RPL24, RPL26, RPL27, RPL27A, RPL28, RPL3, RPL30, RPL31, RPL35, RPL37, RPL37A, RPL38, RPL4, RPL5, RPL7A, RPL8, RPL9, RPLP0, RPLP2, RPS10, RPS11, RPS13, RPS14,
RPS15, RPS15A, RPS16, RPS18, RPS19, RPS2, RPS21, RPS23, RPS24, RPS27A, RPS29, RPS3, RPS3A, RPS5, RPS6, RPS9, RRP12, RRS1, RSL1D1, RTN4, S100A6, SAT1, SBDS, SEC61A1, SERBP1,
SERPINB8, SGK1, SLC20A1, SLC25A3, SLC2A1, SLC3A2, SLC7A5, SNRPB, SNRPD2, SNU13, SOD2, SQSTM1, SRCAP, SRPRA, SRSF1, SRSF2, SRSF6, SRSF7, STIP1, TARS1, TCP1, TFRC, TIMM10, TNFRSF12A, TPI1,
TPM3, TRAF3, TRIB1, TRIM28, TUBA1B, TUBA4A, TUBB, TUBB2A, TXN, TXNIP, UBC, UPP1, VCP, VDAC1, VEGFA, VIM, XBP1, YARS1, YBX1, YRDC, YWHAG, YWHAQ, YWHAZ, ZFP36

Gene list: ZNF622
